TGIF1 (Homo sapiens): relations recorded in MSigDB transcription factor motif sets

TGIF1 controls expression of ABL2; ABLIM1; ABTB2; ACADSB; ACVR1; ACVR2A; ADCY10; ADCY8; ADGRB3; AEBP2; AHR; ALDOC; ANKRD12; ANKRD13A; ANKRD35; ANKS1B; APBA1; APOBEC2; APOO; ARL4C; ASH1L; AZIN1; BMP1; BTBD3; C12orf42.
TGIF1 controls expression of CA6; CAB39; CABP5; CACNB3; CALCRL; CAPN6; CAPZA1; CCN4; CDH10; CDIN1; CDKN2B; CDKN2C; CEP57; CHODL; CHRNB3; CLSTN2; COL7A1; CREBZF; CRH; CTCF; CTNNA3; CXXC5; CXorf58; CYB5R4; CYLD.
TGIF1 controls expression of DAP3; DCAF17; DCTN1; DDIT4; DDX6; DENND4A; DES; DMC1; DNAJB5; DNM3; DOP1A; DPF3; DYNC1I1; DYNLRB2; DYSF; EDC4; ELAVL2; EN1; EPHA3; EPHB2; ESRRA; EYA1; EYA2; FAM107A; FAM217B.
TGIF1 controls expression of FAM76B; FBXO24; FERRY3; FKBP3; FNBP1L; FOXI1; FOXO3; FOXP2; FRMD3; FZD9; GAB2; GCAT; GHDC; GLRA1; GNL3; GOLGA2P5; GOLGA6A; GOLGA6L2; GOLGA8A; GOLPH3L; GPC4; GPHN; GPR156; GREB1L; GRIA1.
TGIF1 controls expression of GTF2F2; H1-0; HCFC2; HCN1; HFM1; HIF1A; HNF1B; HOXA2; HOXB2; HOXD10; IKZF2; IKZF5; IL10; IMPDH2; INPPL1; IP6K3; IRS1; IRX4; ITCH; JPH1; KCNH2; KCNQ4; KCTD8; KIFBP; KLF14.
TGIF1 controls expression of KLHL1; KTN1; LBX1; LCOR; LHFPL6; LHX1; LIN28A; LNPK; LPCAT3; LRCH4; LRRTM1; MAB21L2; MAP1LC3B; MAP2K5; MAP3K13; MAX; MED13; METTL8; MGAT4C; MXI1; MYF6; MYL1; NEDD4; NHLH2; NIPBL.
TGIF1 controls expression of NLK; NMNAT2; NOL4; NPPA; NR3C1; NRGN; NXPH4; OBSCN; ONECUT2; PARP16; PASK; PBRM1; PCBP4; PCDHAC2; PDGFRA; PIK3R3; PLEKHA6; PNOC; POU3F3; PPP1R12C; PPP1R3D; PPP1R7; PPP2R2B; PPP3CA; PRRG4.
TGIF1 controls expression of PSME3; PSME3IP1; PUM3; R3HDM2; RAB1A; RAD51AP1; RAMP2; RBM39; RBX1; RESF1; RFTN2; RFX3; RNF14; RNF152; RPL4; RPS6KB1; RSBN1; RSPRY1; SCUBE3; SELPLG; SEMA7A; SERPINI1; SESN1; SKIDA1; SLC12A2.
TGIF1 controls expression of SLC16A6; SLC23A2; SLC25A12; SLC4A10; SORT1; SOST; SOX4; SPINK5; SPOCK2; SPRED1; ST7L; STK3; STX4; TAF5; TBX2; TGFBR1; TGIF2; TLK2; TMED10; TMEM109; TMEM125; TNFRSF19; TNIP3; TNKS1BP1; TNS2.
TGIF1 controls expression of TRAF3; TRAF7; TRIM55; TSHZ2; TUBB2B; TUBB4A; UBE3D; UBR5; UNC13B; UNC79; UQCRC2; USP15; VAMP8; WARS1; WBP1L; WDR49; WNT10A; WNT2; WWC1; YY1AP1; ZBTB43; ZC3H18-AS1; ZEB2; ZMYND8; ZNF593.
TGIF1 has its expression controlled by AR; CDC5L; CEBPA; CEBPB; DBP; EGR1; EGR2; EGR3; ETS2; FOXA1; FOXF2; FOXJ1; FOXO4; GATA6; GFI1; HNF1A; HNF4A; HSF1; HSF2; IL10; IRF8; JUN; LEF1; MAX; MAZ.
TGIF1 has its expression controlled by MEIS1; MYC; MYOD1; MYOG; NFE2L2; NHLH1; NKX2-1; NR3C1; PDX1; PITX2; POU2F1; POU6F1; PPARA [PMID 19710929]; REPIN1; SOX9; SREBF1; SRF; STAT5A; STAT6; TCF4; TEAD1; TFAP4; TFCP2; YY1; ZBTB14.
TGIF1 has its expression controlled by ZEB1; ZIC2; ZIC3.